# negative regulation of cell communication

Organism: Homo sapiens
Source: Harmonizome dataset GO Biological Process Annotations 2025
Set type: biological process
Association: gene-biological process associations from curated gene annotations
Measurement: association by literature curation

Any process that decreases the frequency, rate or extent of cell communication. Cell communication is the process that mediates interactions between a cell and its surroundings. Encompasses interactions such as signaling or attachment between one cell and another cell, between a cell and an extracellular matrix, or between a cell and any other aspect of its environment. (Gene Ontology, GO_0010648)

Genes (23):
IGFBP3, FGF23, OPRM1, SRMS, MPIG6B, GLRA1, IL1B, IL11, SOCS2, ACVR1, NLRP12, INPP5D, CCM2, UBASH3B, SOCS5, LIF, ERBB3, VHL, KIF26A, PTPN1, ADIPOQ, HHIP, C6orf89

Link: http://amigo.geneontology.org/amigo/term/GO:0010648
